Organism: Danio rerio
Source: Gene Ontology annotations
Aspect: biological process
Evidence codes: IBA biological aspect of ancestor

Genes annotated directly (3):
- vipb (vasoactive intestinal peptide b): involved in, IBA
- vip (vasoactive intestinal peptide): involved in, IBA
- pja2 (praja ring finger ubiquitin ligase 2): involved in, IBA

GO term: positive regulation of cAMP/PKA signal transduction
Any process that activates or increases the frequency, rate or extent of cAMP/PKA signal transduction.
Identifier: GO:0141163
Synonyms: positive regulation of cAMP/PKA signaling
Parent terms: is a regulation of cAMP/PKA signal transduction; is a positive regulation of intracellular signal transduction
Regulates: positively regulates cAMP/PKA signal transduction
